Organism: Homo sapiens
Source: Harmonizome dataset DISEASES Text-mining Gene-Disease Association Evidence Scores
Set type: disease
Association: gene-disease associations from automated text-mining of biomedical literature
Measurement: association by text-mining

Genes (48):
- AFP (alpha fetoprotein)
- SLC2A6 (solute carrier family 2 member 6)
- DNMT3L (DNA methyltransferase 3 like)
- SP3 (Sp3 transcription factor)
- TNFRSF8 (TNF receptor superfamily member 8)
- UPK3A (uroplakin 3A)
- ALPG (alkaline phosphatase, germ cell)
- ALPP (alkaline phosphatase, placental)
- ALPL (alkaline phosphatase, biomineralization associated)
- SFN (stratifin)
- HPX (hemopexin)
- PNMA2 (PNMA family member 2)
- RUNX3 (RUNX family transcription factor 3)
- KRT7 (keratin 7)
- HLA-G (major histocompatibility complex, class I, G)
- DNMT3A (DNA methyltransferase 3 alpha)
- GSTM2 (glutathione S-transferase mu 2)
- CSH1 (chorionic somatomammotropin hormone 1)
- GPC3 (glypican 3)
- CSH2 (chorionic somatomammotropin hormone 2)
- TIA1 (TIA1 cytotoxic granule associated RNA binding protein)
- SP1 (Sp1 transcription factor)
- SLC2A2 (solute carrier family 2 member 2)
- APC (APC regulator of Wnt signaling pathway)
- HPGDS (hematopoietic prostaglandin D synthase)
- ALB (albumin)
- PIDD1 (p53-induced death domain protein 1)
- AHSG (alpha 2-HS glycoprotein)
- PTPRC (protein tyrosine phosphatase receptor type C)
- ENO2 (enolase 2)
- TJP1 (tight junction protein 1)
- TP53 (tumor protein p53)
- TF (transferrin)
- GZMB (granzyme B)
- LCK (LCK proto-oncogene, Src family tyrosine kinase)
- DNMT3B (DNA methyltransferase 3 beta)
- ZNF135 (zinc finger protein 135)
- SLC2A1 (solute carrier family 2 member 1)
- FASLG (Fas ligand)
- GFAP (glial fibrillary acidic protein)
- HP (haptoglobin)
- HPR (haptoglobin-related protein)
- MDM2 (MDM2 proto-oncogene)
- TTR (transthyretin)
- APOA1 (apolipoprotein A1)
- KRT20 (keratin 20)
- CD44 (CD44 molecule (IN blood group))
- B2M (beta-2-microglobulin)

Set: testicular malignant germ cell cancer
